mitochondrial complex V (ATP synthase) deficiency nuclear type 1
Danio rerio, Alliance of Genome Resources disease annotations

A mitochondrial complex V (ATP synthase) deficiency that has material basis in mutation in the ATPAF2 gene on chromosome 17p11.

Identifier: DOID:0050768
Synonyms: ATPAF2-related condition; MC5DN1; mitochondrial complex V (ATP synthase) deficiency, ATPAF2 type
Parent terms: is a mitochondrial complex V (ATP synthase) deficiency
Evidence codes: IEA electronic annotation

Associated genes (1):
- atpaf2 (ATP synthase mitochondrial F1 complex assembly factor 2): implicated via orthology, IEA based on ATP12 (Sce), ATPAF2 (Hsa)
